Organism: Xenopus tropicalis
Source: Gene Ontology annotations
Aspect: cellular component
Evidence codes: IEA electronic annotation

Genes annotated directly: part of, IEA (4):
snrpd2 snrpa1 snrnp200 snrpg

Further genes annotated to more specific terms (48):
- cd2bp2 (CD2 (cytoplasmic tail) binding protein 2)
- cfap410 (cilia and flagella associated protein 410)
- eftud2 (elongation factor Tu GTP binding domain containing 2)
- htatsf1 (HIV-1 Tat specific factor 1)
- lsm11
- lsm2
- lsm3
- lsm4
- lsm5
- lsm6
- lsm8
- luc7l (LUC7-like)
- luc7l2 (LUC7-like 2 pre-mRNA splicing factor)
- luc7l3 (LUC7-like 3 pre-mRNA splicing factor)
- phf5a (PHD finger protein 5A)
- prpf18 (pre-mRNA processing factor 18)
- prpf3 (pre-mRNA processing factor 3)
- prpf31 (pre-mRNA processing factor 31)
- prpf39 (pre-mRNA processing factor 39)
- prpf39.2 (PRP39 pre-mRNA processing factor 39 homolog, gene 2)
- prpf4 (pre-mRNA splicing tri-snRNP complex factor PRPF4)
- prpf40a (pre-mRNA processing factor 40 homolog A)
- prpf40b (pre-mRNA processing factor 40B)
- prpf6 (pre-mRNA processing factor 6)
- prpf8 (pre-mRNA processing factor 8)
- rbmx2 (RNA binding motif protein X-linked 2)
- sart1 (SART1, U4/U6.U5 tri-snRNP-associated protein 1)
- sf3a1 (splicing factor 3a subunit 1)
- sf3a2 (splicing factor 3a subunit 2)
- sf3b1 (splicing factor 3b subunit 1)
- sf3b2 (splicing factor 3b subunit 2)
- sf3b3 (splicing factor 3b subunit 3)
- sf3b4 (splicing factor 3b subunit 4)
- sf3b5 (splicing factor 3b subunit 5)
- snrnp40
- snrnp70
- snrpa
- snrpb
- snrpb2
- snrpc
- snrpd1
- snrpe
- snrpf
- snu13
- txnl4a (thioredoxin like 4A)
- txnl4b (thioredoxin like 4B)
- zmat2 (zinc finger matrin-type 2)
- znf608 (zinc finger protein 608)

GO term: small nuclear ribonucleoprotein complex
A ribonucleoprotein complex that contains at least one RNA of the small nuclear RNA (snRNA) class and as well as its associated proteins. These are typically named after the snRNA(s) they contain, e.g. U1 snRNP, U4/U6 snRNP, or 7SK snRNP. Many, of these complexes become part of the spliceosome involved in splicing of nuclear mRNAs. Others are involved in regulation of transcription elongation or 3'-end processing of replication-dependent histone pre-mRNAs.
Identifier: GO:0030532
Synonyms: small nuclear ribonucleoprotein; snRNP
Parent terms: is a Sm-like protein family complex; is a nuclear protein-containing complex; is a ribonucleoprotein complex
Child terms with annotated genes: U7 snRNP (1); spliceosomal snRNP complex (49)
